Organism: Homo sapiens
Source: ChEA3, GTEx co-expression library
Content: the 300 genes whose expression follows the factor's most closely across GTEx samples

Co-expressed genes (300):
SOBP, ZNF32, SELENOW, ZNF853, CDK12, PTBP3, ZBTB47, NDUFB8, ZNF771, AQR, NUP50, CASP2, MICOS10, KDM5A, UCK1, CAPZA1, NGRN, AP1G1, ZNF217, RTL8C, SNTA1, SNRNP25, RFWD3, ZNF710-AS1, MOCS2,
CBX7, BAZ1A, CUEDC1, CCDC124, PELI3, ZSCAN16-AS1, FXYD1, C22orf39, TTC7B, ACAP2, MRPL41, TLE5, BCL7B, SPG11, UBE2D4, BTBD2, STUB1, PPP1R3F, FBXW4, ZNF423, SRSF9, BAD, MBD3, BRWD3, ARL6IP4,
LRP3, CCDC92, SMARCD3, TOMM7, QTRT2, GATAD2A, ARFGEF1, BEND5, COA5, ZER1, PRPF40A, EZH2, NDUFS5, MSRB2, PROSER1, CZIB, ZNF800, GNAI3, FAM91A1, RP9P, ST3GAL3, RHEB, NDUFA5, UQCR11, COPS6,
ATP11B, BMERB1, METTL26, HCFC1R1, CSNK1G1, DHX8, B4GALT2, HSPB8, H2AZ2, ACTR1A, DNAAF9, SNAPC5, PABPC1, DNAJC19, CBY1, HNRNPF, EPM2A, COMMD7, RCC2, VEGFB, ZNF271P, SPTLC1, SMDT1, RNPEP, ZNF835,
SERGEF, NDUFB7, CDC42, CMTM6, EML4, SHISA4, NECAP2, CUEDC2, CEPT1, HNRNPL, DMPK, TUT7, PFDN1, UTP18, TOPBP1, TNFSF12, AKTIP, WDFY2, MAPK13, EIF4A1, EID1, USF2, MIS18BP1, CAMK2G, FIZ1,
ACYP2, ANKRD13A, PKIG, MTA2, CD99L2, MAF1, TBC1D13, NENF, COX20, ATP5F1D, COXFA4, SP1, VPS4A, TDP1, PALM, KLHL23, REX1BD, TARS3, ADCY2, FDX2, PRR14L, VAPB, CBX6, TUSC2, PRDM11,
RUSC2, ACTL6A, ADPGK, R3HCC1L, TOP1, DR1, PTBP1, UQCRB, RBBP8, ARPC2, ZNF428, SGTA, ADAT1, FIS1, ELF1, SRPK1, PARK7, COPS9, EIF4A3, DHX15, LMAN2, ATPAF1, GADD45GIP1, ZNF768, ST6GALNAC6,
DIP2C, CNOT1, COX6C, TSPYL3, DUSP3, ACTR3, PRKN, CCND2-AS1, MAP1LC3A, ARF6, COX7C, SMIM8, MCRIP1, SNHG6, KIF1C, POU6F1, NACC2, DENND2D, PRRC2C, MAP7D1, ATP5MK, CNOT10, MCM9, NXT2, UCN,
CLIC1, OR13J1, BCL10, AMMECR1, MMS22L, ANKLE2, ZMYND11, ARL2, RAB8A, TCF20, FAM149A, ORMDL2, F11R, UBE2M, ILF2, JPH2, SEC23B, DHX9, ADSS2, CCDC85B, CFL2, CTF1, GDAP2, PTPN2, FANCD2,
REEP4, DOK5, SGCB, ZDHHC5, CCNK, RNF208, DENND2A, COPB1, ZNF207, SLC71A2, NDUFAF8, SMIM20, KNTC1, MZT2B, CCDC127, HNRNPK, XRCC5, FANCA, MIR4458HG, PSMC3, AMIGO1, LIG1, RALGPS2, CTIF, UMPS,
PLEKHM2, ISCU, SNAPIN, BMP2K, CIPC, GCC1, RWDD1, NUDCD3, AKAP6, KLHL22, OSBPL1A, AGAP1, BAZ2A, SLC25A5-AS1, NDUFB2, DUSP11, NDUFA3, CDCA4, DYNLRB1, TP53, VAMP8, ASB1, MAP3K1, WDR55, SH3BP1,
YTHDF2, ARHGEF25, TMEM242, ZNF101, CHST10, MRPL10, NDUFB10, RAMP1, NBEAL2, SNPH, SLC2A4, SF3B3, NABP2, SMPD2, MBD2, FXR2, ERLIN1, NDUFB1, LOH12CR2, ZNF302, GTF3C2, NFIA, SCAMP2, POLD1, TBC1D17

Transcription factor: ZNF358 (zinc finger protein 358)
